# Cannabivarin

Organism: Homo sapiens
Source: Probes & Drugs

Targets (8):
- TRPV1 (transient receptor potential cation channel subfamily V member 1): biochemical pActivity 5.05; cellular pActivity 5.18
- TRPM8 (transient receptor potential cation channel subfamily M member 8): cellular pActivity 6.3
- CNR1 (cannabinoid receptor 1): cellular pActivity 6.25
- TRPV4 (transient receptor potential cation channel subfamily V member 4): biochemical pActivity 5.27; cellular pActivity 5.14
- CNR2 (cannabinoid receptor 2): cellular pActivity 5.32
- TRPV3 (transient receptor potential cation channel subfamily V member 3): biochemical pActivity 5.63
- TRPA1 (transient receptor potential cation channel subfamily A member 1): biochemical pActivity 6.7; cellular pActivity 6.7
- TRPV2 (transient receptor potential cation channel subfamily V member 2): biochemical pActivity 5.58; cellular pActivity 5.51
